Gene set: MP_DECREASED_SUSCEPTIBILITY_TO_TYPE_IV_HYPERSENSITIVITY_REACTION
Species: Mus musculus
Database: MSigDB 2026.2.Mm, Mammalian Phenotype Ontology
Description: less likelihood of or resistance to developing an antigen-elicited cellular immune reaction that results in tissue damage, but does not require Ab participation; the response is seen at the area of contact
Exact source: MP:0005616

Members (60):
Ahr, Anxa5, Apoe, B4galt1, Ccl17, Ccl2, Ccl5, Ccr7, Cd207, Cd28, Cd44, Cd74, Cd83, Cebpb, Clec4d, Clec4e, Cxcl10, Eef1a2, Ephb6, F2rl1, Fcer1g, Fut7, H2-DMa, Icam1, Ido1,
Ido2, Ifng, Ifngr2, Ighm, Il12a, Il12b, Il15, Il17a, Il1b, Il1r1, Il21r, Il3, Il34, Itgb2, Mmp19, Mmp3, Naaa, Nlrp12, Nlrp3, Npy1r, Pgf, Ptgdr2, Ptger1, Ptger4, Pycard,
Rag2, Relb, Sbsn, Selp, Sema4a, Spp1, Tnf, Tnfsf4, Trip10, Tyrobp
